Organism: Homo sapiens
Source: KEA3, BioGRID 2021 library
Content: binding partners from BioGRID

Interacting proteins (8):
BAG2, CCT6A, MAPKAPK3, TCP1, MAPK14, GAPDH, HSP90AA1, CCT3

Kinase: PRKY (protein kinase Y-linked (pseudogene))
